Fanconi anemia complementation group Q
Caenorhabditis elegans, Alliance of Genome Resources disease annotations

A Fanconi anemia that has material basis in compound heterozygous mutation in the ERCC4 gene on chromosome 16p13.

Identifier: DOID:0111093
Synonyms: FANCQ
Parent terms: is a autosomal recessive disease; is a Fanconi anemia
Evidence codes: IEA electronic annotation

Associated genes (1):
- xpf-1 (DNA repair endonuclease XPF): implicated via orthology, IEA based on ERCC4 (Hsa)
